# myeloid leukocyte differentiation

Organism: Gallus gallus
Source: Gene Ontology annotations
Aspect: biological process
Evidence codes: IEA electronic annotation

The process in which a relatively unspecialized myeloid precursor cell acquires the specialized features of any cell of the myeloid leukocyte lineage.

Genes annotated directly (2):
- RUNX1 (runt-related transcription factor 1): involved in, IEA
- CSF1R (colony stimulating factor 1 receptor): involved in, IEA

Further genes annotated to more specific terms (53):
- SRP54 (signal recognition particle 54)
- BAP1 (BRCA1 associated protein 1)
- APP (amyloid beta precursor protein)
- ITGB1 (integrin subunit beta 1)
- CSF3 (colony stimulating factor 3)
- WISP1 (WNT1 inducible signaling pathway protein 1)
- GATA3 (GATA binding protein 3)
- KDM1A (lysine demethylase 1A)
- BATF3 (basic leucine zipper ATF-like transcription factor 3)
- GAB2 (GRB2 associated binding protein 2)
- KIT (KIT proto-oncogene, receptor tyrosine kinase)
- ARID3C (AT-rich interaction domain 3C)
- CD81 (CD81 molecule)
- TNFSF11 (tumor necrosis factor superfamily member 11)
- CSF1 (colony stimulating factor 1)
- SIRT1 (sirtuin 1)
- CEBPA (CCAAT/enhancer binding protein alpha)
- IREB2 (iron responsive element binding protein 2)
- OCSTAMP (osteoclast stimulatory transmembrane protein)
- VPS54 (VPS54 subunit of GARP complex)
- DCSTAMP (dendrocyte expressed seven transmembrane protein)
- EPHA2 (EPH receptor A2)
- LECT2 (leukocyte cell derived chemotaxin 2)
- CAMK4 (calcium/calmodulin dependent protein kinase IV)
- FOXP1 (forkhead box P1)
- CASP8 (caspase 8)
- EFNA2 (ephrin A2)
- SLC4A2 (solute carrier family 4 member 2)
- TNFRSF11A (TNF receptor superfamily member 11a)
- RXRA (retinoid X receptor alpha)
- P2RX5 (purinergic receptor P2X 5)
- THOC5 (THO complex 5)
- SBNO2 (strawberry notch homolog 2)
- TRAF6 (TNF receptor associated factor 6)
- QKI (QKI, KH domain containing RNA binding)
- TFRC (transferrin receptor)
- IL15 (interleukin 15)
- INFG (interferon gamma)
- IL31RA (interleukin 31 receptor A)
- PDE1B (phosphodiesterase 1B)
- NR3C1 (nuclear receptor subfamily 3 group C member 1)
- IL33R (interleukin 33 receptor)
- GLO1 (glyoxalase I)
- LBR (lamin B receptor)
- A0A8V0XN35
- ITGA9 (integrin subunit alpha 9)
- FARP2 (FERM, ARH/RhoGEF and pleckstrin domain protein 2)
- GATA2 (GATA binding protein 2)
- MYH9 (myosin, heavy chain 9, non-muscle)
- SH3PXD2A (SH3 and PX domains 2A)
- BMP2 (bone morphogenetic protein 2)
- BMP4 (bone morphogenetic protein 4)
- JAGN1 (jagunal homolog 1)

Identifier: GO:0002573
Synonyms: myeloid leucocyte differentiation
Parent terms: is a leukocyte differentiation; is a myeloid cell differentiation
Child terms with annotated genes: monocyte differentiation (6); macrophage differentiation (13); osteoclast differentiation (25); granulocyte differentiation (8); myeloid dendritic cell differentiation (3); mast cell differentiation (1)
